# ATM (ATM serine/threonine kinase)

Organism: Homo sapiens
Source: KEA3, The Kinase Library library
Content: substrates predicted from peptide-array kinase motifs

Predicted substrates (760):
XAF1 ZC3H11A FAM171A1 RNF115 DHX9 TTN HORMAD1 P3H1 PKP2 RANBP2 HIP1 KCTD9 RGPD1 SLC2A1 ATP10A PPIL1 LARP1B PLXNB2 ATP6V0A2 FERMT3 DCP2 MYLK DOCK8 SFSWAP ARHGEF11
IMMT MCC IKBKG RIPOR3 ANK3 NIPBL SZT2 VPS13A CAVIN2 BET1 MFAP1 ACIN1 MIB1 HNRNPF VEPH1 PCNT PPP2R3A MDM2 BCL7B UBIAD1 ITCH TOR1AIP2 CEP170B PAG1 HTATSF1
DCDC2 MYBL2 MRPS27 COPA FYB1 OXR1 ZIM2 TTF1 AUTS2 DNAJC30 N4BP2 NUP93 UPF1 SF3B2 CHEK2 RASSF6 WDR48 PITPNM3 NSD2 TP53 CFTR DDX46 KAT7 P3H3 TAGAP
RIPK1 ABL1 ARHGEF2 STING1 PUS10 C2CD3 HEXIM2 PTPN14 DTL CTTN PEX5 EXOSC10 OBSCN POU5F1 PIGX TRIP12 SMARCAD1 SSX2IP PRH1 TJP1 OGFR ZBTB35 SIRT1 DYNC1I2 PTGES3
TRIM28 TMEM201 LSG1 PHF3 SMIM13 SARS1 CRTC3 HMGA1 SEPTIN10 LASP1 MAP1B ZC3H4 USP34 FANCE MCM6 SNX17 PSEN1 JCAD ATF1 DCTN1 HNRNPLL ICE2 R3HDM1 NRBP1 PHACTR4
SIX4 ZNF148 PRH2 OCLN TRAFD1 SLC7A7 ZNF711 FANCI UIMC1 EIF5B CCDC88A SNIP1 CREB1 SCLT1 UTP6 HNRNPA1 DOCK2 RCSD1 ABCC4 TNIK EFTUD2 PJA2 FGF23 MCRIP2 NCOR1
NPM1 ZNF217 ZKSCAN3 CNOT2 CEP72 E2F7 MCM3 TDP1 APOBR SLC4A1AP SETD2 GPS1 PRKDC NR1I2 MYOF RNF213 EPS15 SNW1 MILR1 THOC5 BEGAIN LTO1 ATAD5 CRAMP1 KLC4
MAGI3 MYSM1 MYH9 SCG2 RAD50 IL16 DPYSL5 RNF20 ETHE1 ETV6 RNF19A GOLGA5 WAC RIMS1 POU2F1 WASHC2A DFFA LAMTOR1 SFPQ FEZ2 PDXDC1 STAT3 BICD2 RECQL4 ILF2
EZH2 UTP14A ITGB4 GINS2 ATR HSPA9 CEP43 PLEC GOLGA8M TBC1D2B GCFC2 SV2A FNBP1 SEC63 TCF20 ZC3HAV1 RPN2 ZBTB10 HID1 ZFAND3 MCM8 GGT7 FETUB ELL MAPK6
BMP2K PPP6R2 NUMA1 EXOC8 SRRM2 PPM1D VPS11 DENND4C TMEM51 TBC1D30 ZNF292 TENT4B PPP2R5A PTPN1 SH3PXD2A LYST PDE4D UFL1 TIMM44 ARPP21 RIMS3 SUPT6H RPAP2 MAGEA4 MRTO4
CGNL1 CYFIP1 ACTR8 LRRC41 SYNJ1 SEMA4D TAF11 CCDC97 IVL ATP8A1 ZFYVE9 FAM241A PPP1R1B TCEAL6 RGPD2 ARHGEF35 PCNP SLC41A1 R3HDM2 HMGA2 PHF2 ATF2 CARMIL1 SLK SPEN
SASH1 PHC2 SYNE1 OGFRL1 SLC38A4 SLC12A6 HERC2 PLAGL2 ATP6V1C1 LMO7 PTPN6 SMARCA2 MKNK1 KIF13B MAGI1 SDCBP RTL10 FKBP5 PHF8 BIVM-ERCC5 RCOR1 INPP5E MED1 SLC4A1 CEP250
LIMCH1 ACAP2 UBXN7 PRPF38B LRCH3 CAPZB ERCC6L RBM10 PRDM10 QSER1 TMPO HP1BP3 STOM TMEM100 MAP2 NPAT ASPM USPL1 MDC1 PCSK9 NUDCD3 AKAP12 RBM34 NT5C3A XPC
RPP38 MUC16 SPTBN1 SNX2 DISP2 USP15 HEATR1 FANCD2 PPP1R7 ABCF1 VRK1 TRMT10C PTPN23 CLSPN AVEN KDM2A CRACR2A PCGF6 RGPD4 ZCCHC2 VPS26A CDKN1B XRCC6 WWC1 NOP2
MBLAC1 INTS1 GOLGA8T FASN SYNM ARHGEF12 DPF2 ARHGEF5 HUWE1 POF1B SMC3 ZNF593 LIMA1 ARHGAP18 ZBTB40 ARHGAP25 KMT2E EIF1AD BOD1L1 CDR2L NEO1 FXR1 ZNF532 RGS12 PRDM4
IRF3 KIAA1217 TP53BP1 NUP107 BCL7A SMURF2 PBX2 ZC3H14 DBI PASD1 LMNB1 PIEZO2 GTPBP4 MAST2 PEG3 MID1 EPS8 EPN2 CIAPIN1 ORC6 GIT1 MUC5AC EYA4 MIA3 AKNA
ATXN2 PLEKHH2 MRTFB ZNF574 IKZF1 PWWP2B MAP1A CEP164 IQGAP2 XRCC3 MTUS1 DNMT3B BRWD1 MIER2 PRR33 KIF1A PPP1R15B DDX50 NUDT5 DRD3 ATM EIF4EBP1 GAB1 PRB1 BECN1
ABL2 AATF HPS5 RBM4 GOLGB1 USP28 SUGT1 SETD1B APC KAT5 CEP120 MARCHF7 NOL4L MTFR1 OCIAD2 ATXN3 DEK LDLR BAZ2A FOXK2 PPL VHL DHPS GCOM1 BID
AGAP2 ARMC6 TMX4 DBF4 CASKIN1 EYA3 JUN SKAP2 ALKBH5 CWF19L2 STX6 EPB41 USP36 MIER1 SLAIN1 PRUNE1 PALLD SNAPIN CEP97 IGHMBP2 NDRG2 SMAD1 RSF1 SERGEF RPAP3
GSTP1 VPS35L GREM1 NIN CEP95 ACD AQP4 CHD3 ZMYM4 DDX24 GAS7 SPP1 AHCTF1 PRRC2B FIRRM NCOR2 HNRNPA1L2 AR ZC3H8 VGF COPS7A PLXND1 RALY METTL16 BNIP3L
RAD9A PALM3 TACC1 POP4 UBR4 CHGA CLASP1 MAN1C1 P4HTM KLHL41 ARHGAP23 LAMTOR5 SMARCC1 RPL22L1 PARD3 ADAMTS19 PAGE1 MKI67 GPRC5A NES TCAP NCF1 UBXN6 BRCA2 GOLGA8J
CALD1 ADNP PRKD1 KIDINS220 MARCKSL1 ACTN1 UBTF GTF3C1 EPPK1 HSPA4 CCDC82 EPS8L2 TNS1 RFFL LCP2 RIOK1 BRIP1 BCAS3 CGAS ZNF407 AHDC1 DNA2 NKAP ATP5F1B RPRD2
POP1 TERF2 MSI2 LBR PSMD2 PLXNC1 PPP1CC ASCC3 TYMP GLI1 RBBP8 NUCLEOLIN POLR2M ARHGAP15 STK3 NUCB1 BACH1 ECPAS TAOK3 RNF40 KIF5B MAML3 DBN1 ZC3HAV1L CHD7
NSL1 ASXL2 SIM2 HSPA8 NECAP1 SIPA1 MAGED2 NHERF1 TCEAL3 IPO5 APBA2 NOL8 GREM2 EP300 TNS4 STRN4 YLPM1 TCEAL5 NPM3 TOR1AIP1 RHBDD1 MYO18A SHROOM4 ERBB2 JMJD6
RFC1 SRCAP PPM1G RBM6 EDC4 PLPP7 STARD13 GAP43 ATP11C USP1 HAUS6 BNIP3 ZEB1 FAM169A DAAM2 RASSF1 CNOT12 BLTP1 ZNF318 FH SMARCE1 KIAA1671 RANBP3 FYCO1 UBR5
FRMD4A OLR1 COP1 PPP1CB SPAG9 EIF2S2 TBC1D10A ZHX3 FIGNL1 RAD23A SLC39A6 LIMD1 STK4 MYBBP1A NUSAP1 SESN2 SENP7 GOLGA8K SRGN DOT1L NUP98 CLIP1 MARCHF3 TACC2 TMEM44
MAP4 SIT1 SLC45A4 RBBP5 TAGLN NBN WASHC2C KAT6A RIF1 SNX29 TFPT KLC3 ERCC5 LSR SCEL CFAP36 CEP162 ZNF326 UQCRC1 BIN2 CRTC1 MBD1 MON1A BAG1 CMYA5
PTPN7 NCOA2 RGPD3 APBA1 BRF1 PRORP HERC1 CREBBP SCAF1 MRNIP TOP1 TPR PTPN12 MLPH STRN3 SMC1A VRK2 PHAX FN1 RALGAPA1 ZC3H18 KIF14 POLR3E HAUS8 ETS2
GOLGA8H RREB1 PPP1CA SRRT MTRR SPECC1 SLBP TCEAL8 MAGEA11 TMEM117 FAM91A1 DLGAP1 SST IFNAR1 ARHGEF16 YEATS2 SDF4 ARID1A EIF4G3 GSE1 SNX1 WNK1 PABPN1 PODXL2 ATXN10
APLF ANKRD26 TOPBP1 PPFIA1 EIF4G2 LDB3 ZNF507 RB1CC1 PNN TRPC6 PEX1 ESYT1 ZNF594 FANCA MADD SAXO6 COL17A1 PBRM1 MYOM2 ARHGEF18 ID3 EPS15L1 DCLRE1C CHD4 YWHAZ
CLASP2 SMARCA4 NUCKS1 PCNX3 ZNF420 EIF4B NASP CHAF1A MDM4 CUX1
